Set: bortezomib
Species: Homo sapiens
Database: Harmonizome dataset GeneRIF Biological Term Annotations
Set type: biological term
Association: gene-biological term associations from literature-supported statements describing functions of genes
Measurement: association by literature curation

Genes (81):
- AKT1 (AKT serine/threonine kinase 1)
- ANXA2 (annexin A2)
- APOC1 (apolipoprotein C1)
- ATF4 (activating transcription factor 4)
- BAG3 (BAG cochaperone 3)
- BAX (BCL2 associated X, apoptosis regulator)
- BCL2 (BCL2 apoptosis regulator)
- BCL2L11 (BCL2 like 11)
- BCL2L12 (BCL2 like 12)
- BIK (BCL2 interacting killer)
- BIRC2 (baculoviral IAP repeat containing 2)
- BIRC3 (baculoviral IAP repeat containing 3)
- BIRC7 (baculoviral IAP repeat containing 7)
- CASP3 (caspase 3)
- CASP8 (caspase 8)
- CASP9 (caspase 9)
- CCND1 (cyclin D1)
- CD34 (CD34 molecule)
- CDH1 (cadherin 1)
- CDKN1A (cyclin dependent kinase inhibitor 1A)
- CDKN1B (cyclin dependent kinase inhibitor 1B)
- CEBPB (CCAAT enhancer binding protein beta)
- CFLAR (CASP8 and FADD like apoptosis regulator)
- CIP2A (cellular inhibitor of PP2A)
- CKS1B (CDC28 protein kinase regulatory subunit 1B)
- CTNNB1 (catenin beta 1)
- CXCL9 (C-X-C motif chemokine ligand 9)
- CXCR3 (C-X-C motif chemokine receptor 3)
- DICER1 (dicer 1, ribonuclease III)
- E2F1 (E2F transcription factor 1)
- ESR1 (estrogen receptor 1)
- FGFR3 (fibroblast growth factor receptor 3)
- HGF (hepatocyte growth factor)
- HIF1A (hypoxia inducible factor 1 subunit alpha)
- HSP90AA1 (heat shock protein 90 alpha family class A member 1)
- HSPA5 (heat shock protein family A (Hsp70) member 5)
- ICAM1 (intercellular adhesion molecule 1)
- IL6 (interleukin 6)
- IRF4 (interferon regulatory factor 4)
- ITGA4 (integrin subunit alpha 4)
- KRAS (KRas proto-oncogene, GTPase)
- MAPK1 (mitogen-activated protein kinase 1)
- MAPK8 (mitogen-activated protein kinase 8)
- MDM2 (MDM2 proto-oncogene)
- MIR15A (microRNA 15a)
- MIR187 (microRNA 187)
- MUC1 (mucin 1, cell surface associated)
- MYC (MYC proto-oncogene, bHLH transcription factor)
- NFE2L2 (NFE2 like bZIP transcription factor 2)
- NFKB1 (nuclear factor kappa B subunit 1)
- NFKB2 (nuclear factor kappa B subunit 2)
- NFKBIA (NFKB inhibitor alpha)
- NPM1 (nucleophosmin 1)
- NRAS (NRAS proto-oncogene, GTPase)
- PIK3CG (phosphatidylinositol-4,5-bisphosphate 3-kinase catalytic subunit gamma)
- PMAIP1 (phorbol-12-myristate-13-acetate-induced protein 1)
- PRDM1 (PR/SET domain 1)
- PRKCD (protein kinase C delta)
- PSMB10 (proteasome 20S subunit beta 10)
- PSMB5 (proteasome 20S subunit beta 5)
- PSMB6 (proteasome 20S subunit beta 6)
- PSMB8 (proteasome 20S subunit beta 8)
- PSMB9 (proteasome 20S subunit beta 9)
- PSMD9 (proteasome 26S subunit, non-ATPase 9)
- RELA (RELA proto-oncogene, NF-kB subunit)
- RRAD (RRAD, Ras related glycolysis inhibitor and calcium channel regulator)
- SKP2 (S-phase kinase associated protein 2)
- STAT3 (signal transducer and activator of transcription 3)
- TIGAR (TP53 induced glycolysis regulatory phosphatase)
- TNFSF10 (TNF superfamily member 10)
- TNFSF13 (TNF superfamily member 13)
- TNFSF13B (TNF superfamily member 13b)
- TP53 (tumor protein p53)
- TRAF3 (TNF receptor associated factor 3)
- UCHL5 (ubiquitin C-terminal hydrolase L5)
- USP14 (ubiquitin specific peptidase 14)
- VEGFA (vascular endothelial growth factor A)
- VHL (von Hippel-Lindau tumor suppressor)
- WT1 (WT1 transcription factor)
- XBP1 (X-box binding protein 1)
- XIAP (X-linked inhibitor of apoptosis)
